# caspase complex

Organism: Canis lupus familiaris
Source: Gene Ontology annotations
Aspect: cellular component
Evidence codes: IEA electronic annotation

A protein complex that contains one or more cysteine-type endopeptidases (also called caspases), which give the complex a peptidase activity with specificity for the hydrolysis of aspartyl bonds. These complexes may be involved e.g. in apoptotic or inflammation processes.

Genes annotated directly (3):
- CASP9 (caspase 9): part of, IEA
- CFLAR (CASP8 and FADD like apoptosis regulator): part of, IEA
- FADD (Fas associated via death domain): part of, IEA

Further genes annotated to more specific terms (7):
CAPN2, CAPNS1, GPAA1, PIGK, PIGS, PIGT, PIGU

Identifier: GO:0008303
Synonyms: cysteine-type endopeptidase complex
Parent terms: is a endopeptidase complex
Child terms with annotated genes: GPI-anchor transamidase complex (5); calpain complex (2)
